Organism: Drosophila melanogaster
Source: FlyBase phenotype annotations (phenotypic class, or the anatomical structure affected)

Genes whose perturbation gives this phenotype (2):
- Sema1a (Semaphorin 1a): Sema1a<k13702> (cell non-autonomous, somatic clone) PMID:17224402
- psidin (phagocyte signaling impaired): psidin<55D4> (somatic clone) PMID:23152593; psidin<1> (somatic clone) PMID:23152593

Phenotype: adult olfactory receptor neuron Or33c/85e
Adult olfactory receptor neuron (ORN) that expresses Or33c and Or85e (Benton et al., 2025). Its dendrite transduces signals from maxillary palp basiconic sensillum pb2 and it responds to various odorants associated with plant matter (Benton et al., 2025). Its axon innervates antennal lobe glomerulus VC1, bilaterally (Benton et al., 2025). It expresses sNPF (Carlsson et al., 2010). It develops from an Nba precursor (Benton et al., 2025). There are approximately 12-14 of these cells on each side (Grabe et al., 2016; Benton et al., 2025).
Identifier: FBbt:00067036
Synonyms: adult ORN Or33c; adult ORN Or33c/85e; adult ORN Or85e; odorant receptor neuron Or33c; odorant receptor neuron Or85e; ORN (Or33c/85e)
Parent terms: is a adult antennal olfactory receptor neuron; is a maxillary palp olfactory receptor neuron; is a sNPF neuron; is a bilateral antennal lobe receptor neuron; is a adult neurosecretory neuron; is a adult peptidergic neuron
